Organism: Homo sapiens
Source: DSigDB
Evidence: approved drug, PubChem bioassay activity

Targets (6):
- IL1B (interleukin 1 beta)
- CFTR (CF transmembrane conductance regulator)
- DNMT1 (DNA methyltransferase 1)
- AR (androgen receptor): Ratio Potency (uM) 0.001 uM; Ratio Potency (uM) 0.00203708 uM; Potency 0.0023 uM; Potency 0.0069 uM
- NR3C1 (nuclear receptor subfamily 3 group C member 1): Ratio Potency (uM) 0.00291709 uM; IC50 0.00347 uM; Potency 0.0035 uM; Ratio Potency (uM) 0.00695572 uM
- DRD1 (dopamine receptor D1)

Compound: fluorometholone
